UDP-N-acetylglucosamine-lysosomal-enzyme N-acetylglucosaminephosphotransferase complex
Homo sapiens, Enrichr library Jensen COMPARTMENTS

Set type: proteins located in a subcellular compartment
Resource: http://compartments.jensenlab.org/

Genes (25):
ABCC4, ACKR1, CTSD, CTSL, GNPTG, GYPC, HERPUD1, HTN3, IGF2R, M6PR, MAN1B1, MGAT4C, MGAT5, MIF, MRPS7, NAGLU, NAGPA, NPC1, NPC2, PLBD1, PLBD2, PRB2, SLC5A1, SOX9, SUMF1
